# lectin complement pathway

Organism: Homo sapiens
Source: Rat Genome Database Pathway Ontology annotations
Evidence codes: ISO sequence orthology

The lectin pathway is one of the three biochemical pathways of the complement system. It is activated by microbial polysaccharides binding to circulating lectins.

Genes annotated directly (1):
- MBL2 (mannose binding lectin 2): ISO PMID:9920905

Identifier: PW:0000504
Parent terms: is a complement system pathway
